TETRAHYDROBERBERINE
Homo sapiens, Probes & Drugs

Targets (4):
- ADRA1A (adrenoceptor alpha 1A): biochemical pActivity 5.95
- F3 (coagulation factor III, tissue factor): cellular pActivity 8.08
- KMT2A (lysine methyltransferase 2A): biochemical pActivity 4.85
- MEN1 (menin 1): biochemical pActivity 4.85
